# ards

Organism: Homo sapiens
Source: Harmonizome dataset GeneRIF Biological Term Annotations
Set type: biological term
Association: gene-biological term associations from literature-supported statements describing functions of genes
Measurement: association by literature curation

Genes (26):
ACE, ANGPT2, CCR2, CXCL10, CXCL8, ELANE, EPAS1, HMGB1, HSD11B2, IGF1, IGFBP3, IL10, IL1B, IL33, INHBA, LBP, MIF, NAMPT, NOS3, PI3, PLA2G2A, S1PR3, SFTPB, TNF, TRPV2,
VEGFA
